Gene set: Sepsis
Species: Homo sapiens
Database: Harmonizome dataset ClinVar Gene-Phenotype Associations 2025
Description: Systemic disease associated with the presence of pathogenic microorganisms or their toxins in the blood.. Systemic inflammatory response syndrome with a proven or suspected infectious etiology. When sepsis is associated with organ dysfunction distant from the site of infection, it is called severe sepsis. When sepsis is accompanied by HYPOTENSION despite adequate fluid infusion, it is called SEPTIC SHOCK.|The presence of pathogenic microorganisms in the blood stream causing a rapidly progressing systemic reaction that may lead to shock. Symptoms include fever, chills, tachycardia, and increased respiratory rate. It is a medical emergency that requires urgent medical attention.|Septicemia caused by pyogenic microorganisms (e.g., STAPHYLOCOCCUS; BACILLUS), resulting in the formation of secondary foci of SUPPURATION and multiple ABSCESSES.|A disease of infectious agent resulting from the presence of pathogenic microbial agents, including pathogenic viruses, pathogenic bacteria, fungi, protozoa, multicellular parasites, and aberrant proteins known as prions. These pathogens are able to cause disease in animals and/or plants. Infectious pathologies are usually qualified as contagious disease (also called communicable disease) due to their potentiality of transmission from one person or species to another.|Sepsis associated with organ dysfunction distant from the site of infection. (Experimental Factor Ontology, EFO_0001420)
Set type: phenotype
Association: gene-phenotype associations by crowd-sourced curation
Measurement: genetic association by literature curation

Genes (1):
- XIAP (X-linked inhibitor of apoptosis)
